Curated Gene Ontology annotations of one organism
Evidence codes: ISS sequence or structural similarity

glycerol metabolic process (biological process, GO:0006071)
- glpK (Glycerol kinase): involved in, ISS

glycerol kinase activity (molecular function, GO:0004370)
- glpK: enables, ISS

protein homodimerization activity (molecular function, GO:0042803)
- hemF (Oxygen-dependent coproporphyrinogen-III oxidase): enables, ISS

transaldolase activity (molecular function, GO:0004801)
- tal (Transaldolase): enables, ISS

Organism: Shewanella sediminis HAW-EB3
